USP36
Homo sapiens, miEAA, NPInter precursor

microRNAs (3):
hsa-mir-32, hsa-mir-137, hsa-mir-448
